Organism: Homo sapiens
Source: ChEA3 tissue library, brain
Content: genes co-expressed with the factor in samples of this tissue

Co-expressed genes (300):
AZGP1, TACSTD2, KRT19, ALDH3B2, PRR15L, KLK5, OBP2B, EHF, MSLN, LAD1, CLDN7, CLDN4, LCN2, TJP3, TRIM29, CLDN3, PRSS22, CALML5, AQP5, EPCAM, MFSD6L, TFCP2L1, KRT23, ST14, CAPS,
RBBP8NL, MUC1, RAB25, ELF5, S100A14, MGP, AC234582.2, PRSS8, BSPRY, KRT15, ESRP1, PKP3, MUC5B, NECTIN4, C1orf116, KDF1, AC234582.1, VTCN1, ART3, CRACR2B, LACRT, OVOL1, MUC16, PROM2, SPINT1,
KLK8, PDZK1IP1, ATP6V1B1, SYT8, ANO9, KCNN4, F11R, KRT33A, TLX1, GRHL2, KRT16, EVPL, CDH1, LLGL2, MAGEB4, PRSS33, PKP1, DCD, GABRP, HOXC12, AP1M2, DSC2, KRT14, HORMAD1, ARSH,
RP11-761N21.2, VGLL1, MB, IRF6, PERP, DSP, SLPI, KRT6B, ANTXRL, S100P, PGLYRP4, AZGP1P1, GAGE13, FXYD3, OBP2A, CALML3, NLRP7, TM4SF1, SDR42E1, STXBP2, DSG2, HOXC11, PRAME, GRB7, CTAGE4,
LSR, SIX2, AARD, PLEKHS1, MSLNL, SCNN1B, SCNN1A, SKIDA1, S100A7, MMP7, TTC39A, SACK1F, DSG3, CTAGE8, ARHGEF5, AC093162.5, CDC50B, SACK1H, EPS8L2, PAGE2, UNC93A, HNRNPH1, EPHA1, C11orf86, GGT6,
KRT7, SINHCAF, S100A2, CDH3, TRA2A, ZNF750, JUP, DNM1P33, BCAM, CSNK1A1, MSMB, PDE6A, TINAGL1, TULP1, IQANK1, MGAM2, PRRG4, CTCFL, NANOG, NR6A1, FAM3D, EIF4E, KRT5, MMS22L, DUX4L9,
KLRK1, CBLC, LSM12, NR5A1, FER1L5, PPP1R13L, PTBP2, HCAR1, MYB, DMKN, MAPK13, CCL28, PDCD4, ANP32E, FOLR1, LDHAL6CP, RDH16, SAR1A, PRSS21, ZNF286A, ODF4, LIPK, RP11-153M7.3, DSC3, YBX2,
PCMTD1, ZNF969P, CCNC, NBEAL2, KLRG2, SFRP1, LRRC74B, RBM47, CTSV, CYP1A2, STRN3, OCLN, PAN3, TNFRSF9, TPTEP1, SHISA2, SLC6A14, RP11-30M20.1, PKP2, CD207, ANKRD10, PRSS41, S100A11, RP11-307A17.2, FBXO48,
CNKSR3, NCMAP, KRT8, EIF2S3, PLPP2, SH2D3A, RP11-526A4.1, SLC30A2, ARHGAP15, KLF5, HAPLN3, GCNT2, ARHGAP8, SPINT2, ACSM2A, ZFP42, RAP2C, SPDEF, CHP1, MYOM3, CLDN8, GPR87, MTND5P10, PITX1, PLBD1,
TAGLN2, CNOT9, MGAT4EP, TMEM236, KIR3DX1, RGPD5, AL365202.1, TMPRSS2, TCF23, FXYD6P1, LARGE2, HOXC13, MUC15, ADH4, HTN1, SRARP, ATP1A4, C6orf132, TMPRSS13, SMIM22, FMO5, COL9A1, PRDM14, GUSB, RP11-759L5.2,
SIGLEC10, MFGE8, OLA1P3, TMEM184A, CASP14, UGT2A1, MOK, PTPN7, IKZF3, DGAT2, KCNJ5, RP11-568K15.1, RP5-1000K24.2, MCOLN3, METTL21EP, CYB5R2, BAG4, TMC4, GALR1, VAMP8, SBNO1, SLC34A2, SHISAL2A, HPSE, KRT18,
CYP4F11, AMD1P4, TLK1, TMEM209, CDKAL1, TBL1XR1, TDRD12, ZNF716, LYL1, AC003958.1, KRT41P, GPR65, MAGEB1, SRSF10, ARID2, RARRES1, BPIFA2, CTD-2554C21.2, PRDM7, NPNT, FOXI1, ADAMTSL4, SYK, CASP10, PNPLA1

Transcription factor: ELF3 (E74 like ETS transcription factor 3)
